fertilization
Drosophila melanogaster, Gene Ontology annotations

The union of gametes of opposite sexes during the process of sexual reproduction to form a zygote. It involves the fusion of the gametic nuclei (karyogamy) and cytoplasm (plasmogamy).

Identifier: GO:0009566
Synonyms: syngamy
Parent terms: is a reproductive process; part of sexual reproduction
Child terms with annotated genes: single fertilization (31)
Aspect: biological process
Evidence codes: IMP mutant phenotype

Genes annotated directly (3):
- mfr (misfire): involved in, IMP PMID:17386097
- noi (noisette): involved in, IMP PMID:9528755
- Octbeta2R (Octopamine beta2 receptor): involved in, IMP PMID:25353988

Further genes annotated to more specific terms (30):
- alphaTub67C (alpha-Tubulin at 67C)
- spd-2 (spindle defective 2)
- Iswi (Imitation SWI)
- Chd1 (Chromodomain-helicase-DNA-binding protein 1)
- png (pan gu)
- P32 (P32)
- msps (mini spindles)
- Nap1 (Nucleosome assembly protein 1)
- asl (asterless)
- gnu (giant nuclei)
- sra (sarah)
- Hira (hira)
- mamo (maternal gene required for meiosis)
- plu (plutonium)
- dhd (deadhead)
- polo (polo)
- grau (grauzone)
- Hus1-like (Hus1-like)
- snky (sneaky)
- ndl (nudel)
- Nph (Nucleophosmin)
- Klp3A (Kinesin-like protein at 3A)
- Nlp (Nucleoplasmin)
- tacc (transforming acidic coiled-coil protein)
- wisp (wispy)
- fs(1)Ya (female sterile (1) Young arrest)
- prage (prage)
- Vm26Ab (Vitelline membrane 26Ab)
- cort (cortex)
- Fuca (alpha-L-fucosidase)
